Organism: Homo sapiens
Source: Probes & Drugs

Targets (4):
- ANPEP (alanyl aminopeptidase, membrane): cellular pActivity 5.14
- ERAP2 (endoplasmic reticulum aminopeptidase 2): biochemical pActivity 5.9
- IL1RN (interleukin 1 receptor antagonist): cellular pActivity 7.88
- LNPEP (leucyl and cystinyl aminopeptidase): cellular pActivity 7.46

Compound: CHEMBL1277623
